Organism: Mus musculus
Source: miEAA, NPInter mature

microRNAs (4):
- mmu-miR-342-3p
- mmu-miR-665-3p
- mmu-miR-98-5p
- mmu-miR-196a-5p

microRNA set: NONMMUG001764
